Relations of Homo sapiens KRT16 in MSigDB transcription factor motif sets, through Pathway Commons

KRT16 has its expression controlled by BACH1; BACH2; JUN; RREB1.